Organism: Homo sapiens
Source: Gene Ontology annotations
Aspect: molecular function
Evidence codes: IBA biological aspect of ancestor; IDA direct assay; IEA electronic annotation; ISS sequence or structural similarity; NAS non-traceable author statement; TAS traceable author statement

Genes annotated directly (9):
- CAV1 (caveolin 1): enables, ISS; IEA
- CLPX: enables, IDA PMID:11923310; IDA PMID:16115876
- MAPK12 (mitogen-activated protein kinase 12): enables, NAS (has input HTRA2) PMID:18221368
- PCOLCE (procollagen C-endopeptidase enhancer): enables, IDA PMID:12393877; IBA; IEA
- PCOLCE2 (procollagen C-endopeptidase enhancer 2): enables, IDA PMID:12393877; IBA; IEA
- PINK1 (PTEN induced kinase 1): enables, TAS (has input HTRA2) PMID:24522549
- PRSS22 (serine protease 22): enables, IDA (has input PLAU; has input PRSS22) PMID:15701722
- PSME4: enables, IEA; ISS; IBA
- SVBP (small vasohibin binding protein): enables, IDA (has input VASH1) PMID:31171830; IDA (has input VASH2) PMID:31171830; IDA (has input VASH1) PMID:31235910; IDA (has input VASH2) PMID:31235910; 4 more

Genes annotated directly: enables, IEA (4):
- APP (amyloid beta precursor protein)
- FBLN1 (fibulin 1)
- FN1 (fibronectin 1)
- CFLAR (CASP8 and FADD like apoptosis regulator)

Further genes annotated to more specific terms (49):
- ADRM1 (ADRM1 26S proteasome ubiquitin receptor)
- AIM2 (absent in melanoma 2)
- APAF1
- APH1A (aph-1A gamma-secretase subunit)
- APH1B (aph-1B gamma-secretase subunit)
- ATP2A3 (ATPase sarcoplasmic/endoplasmic reticulum Ca2+ transporting 3)
- BAD (BCL2 associated agonist of cell death)
- BCL2L13 (BCL2 like 13)
- BEX3 (brain expressed X-linked 3)
- CARD8 (caspase recruitment domain family member 8)
- CASP1 (caspase 1)
- CASP8 (caspase 8)
- CASP8AP2 (caspase 8 associated protein 2)
- CTSC (cathepsin C)
- CTSH (cathepsin H)
- DMWD (DM1 locus, WD repeat containing)
- EBAG9 (estrogen receptor binding site associated antigen 9)
- FURIN (furin, paired basic amino acid cleaving enzyme)
- HSPD1 (heat shock protein family D (Hsp60) member 1)
- LGMN (legumain)
- MAL (mal, T cell differentiation protein (MAL blood group))
- MALT1 (MALT1 paracaspase)
- MEN1 (menin 1)
- NCSTN (nicastrin)
- NDUFA13 (NADH:ubiquinone oxidoreductase subunit A13)
- NGF (nerve growth factor)
- NKX3-1 (NK3 homeobox 1)
- NLRC4 (NLR family CARD domain containing 4)
- NLRP1 (NLR family pyrin domain containing 1)
- NLRP12 (NLR family pyrin domain containing 12)
- NLRP3 (NLR family pyrin domain containing 3)
- NOD1 (nucleotide binding oligomerization domain containing 1)
- NRDC (nardilysin convertase)
- PSENEN (presenilin enhancer, gamma-secretase subunit)
- PSMD14 (proteasome 26S subunit, non-ATPase 14)
- PSME1
- PSME2
- PSME3
- PYCARD (PYD and CARD domain containing)
- ROCK2 (Rho associated coiled-coil containing protein kinase 2)
- SFRP2 (secreted frizzled related protein 2)
- ST20 (suppressor of tumorigenicity 20)
- TANK
- TIFAB (TIFA inhibitor)
- TIMM50 (translocase of inner mitochondrial membrane 50)
- VCP (valosin containing protein)
- VSIR (V-set immunoregulatory receptor)
- WDR20 (WD repeat domain 20)
- WDR48 (WD repeat domain 48)

GO term: peptidase activator activity
Binds to and increases the activity of a peptidase.
Identifier: GO:0016504
Parent terms: is a enzyme activator activity; is a peptidase regulator activity
Child terms with annotated genes: peptidase activator activity involved in apoptotic process (15); deubiquitinase activator activity (6); endopeptidase activator activity (30)
